Organism: Homo sapiens
Source: GenCC gene-disease validity submissions

Genes (1):
- PFKM (phosphofructokinase, muscle): definitive (autosomal recessive, Ambry Genetics); strong (autosomal recessive, Genomics England PanelApp); strong (autosomal recessive, Labcorp Genetics (formerly Invitae)) PMID:7825568 PMID:8037209; supportive (autosomal recessive, Orphanet); 2 more

Disease: glycogen storage disease VII
Identifier: MONDO:0009295
